# ELF5 (E74 like ETS transcription factor 5)

Organism: Homo sapiens
Source: ChEA3 tissue library, lymphatic
Content: genes co-expressed with the factor in samples of this tissue

Co-expressed genes (299):
UPK1B, HOXA13, GPR15LG, SACK1B, PRLR, HAVCR1, SLC39A2, FREM2, TOX3, FZD5, ACE2, DHRS2, CTC-339O9.2, RP11-601H16.1, CTD-2269E23.3, FAHD2P1, CRH, PTPRR, GUCA2A, KRT20, AL022344.2, S100G, ANGPT4, TDRD1, CYCSP6,
RP11-84C10.1, ADGRF4, VGLL1, ZNF486, MAGEA5P, MBNL3, AC008132.14, AP000705.6, RP11-138C24.2, CST6, SOX14, PLA2G2F, NEBL, PCDH10, RP11-42L13.3, PSORS1C2, FERMT1, CHIAP3, HYAL6P, TRIM33, CYP2J2, PSCA, RP3-377O6.2, GRHL1, AC091492.2,
ASIC5, VSIG2, RP11-100E13.3, ACOX1, RP11-643A5.1, SP6, IGFBP3, ZNF619P1, SCNN1G, RP11-536C10.26, MYCL, RP11-557C9.1, DLGAP1, ATG3P1, RP11-959I15.1, GRHL3, CYP4Z2P, NIPA2P2, AMOT, HMGCS2, RP11-30B1.1, RPL7L1P2, CHCHD3P2, BMP3, NIPAL1,
ACER2, PADI3, CTD-2299E8.1, RP11-42L13.2, CTC-559E9.13, RP11-143H17.1, DENND4C, NECTIN4, CEACAMP5, SKP2, RP11-184J23.2, GFPT1, UPK3A, RP11-56H7.2, NBPF22P, SLC30A2, RP4-591B8.3, SLC52A3, SPINT1, C7orf33, FAM8A4P, CTD-2138O14.1, ADAM10, PLEKHG6, NF1P11,
NOP56P2, SOWAHB, CFAP47, FXYD3, HCAR1, PPARG, TMEM45B, TMEM229A, RP11-472F14.4, NPPB, MAGEA8, BNIP3P24, SLC11A2, AC024067.1, NFYAP1, ISM2, PTPRM, PKHD1, RP5-862P8.2, MTND1P21, SLC38A4, NET1, RP11-288C17.3, RP11-98E6.1, RPL31P20,
CERS3, LRRC19, CD24, CTB-167G5.6, FMO9P, CTD-2542C24.14, TRHDE, MIA2, NF1P4, ELF3, SLC7A15P, RP11-288C17.1, FSCB, MKRN5P, OLR1, ATP12A, RP11-1217F2.22, OR7E4P, RP13-157F18.2, RP11-108N13.1, CDH1, CDCA4P4, KCNK5, CIMAP3, RP5-1173P7.1,
EVPL, FAM3B, UPK3B, PPM1H, SEPTIN8, IGSF3, DPRX, PGCKA1, HSPD1P6, BNIP3P16, ERBB3, TOMM34, CCNYL2, MAN1A2, SYT16, TFRC, PLS1, AMMECR1LP1, QSER1, ZNF91, BICDL2, R3HDM2P1, DNAJC3, SPAM1, RP11-614F17.1,
RPS20P23, MORF4L1P7, ATP7B, ITGB6, PKD1L1, DNMT3B, MRPL57P1, RP11-611O2.6, FAT1, AC000041.8, NPY4R2, ACKR2, HSD3B1, SYTL5, RPL7P29, PEX13, PRSS22, PITX2, HMGB1P16, FLRT3, TASOR2, NHLH2, GATM, CBLC, LSP1P3,
RP11-407N17.3, GLDC, CGN, GPLD1, CTD-2533G20.1, TRIM71, UNC13C, CD46, SOWAHC, HSPE1P11, PTPN20CP, VEGFA, GAREM1, ZNF732, AC009310.1, CPAMD8, AXDND1, MDM2, EDA2R, UGGT2, BAMBI, NF1, CLDN4, RP11-384L8.2, OR7E62P,
GABRE, SLC5A3, AC005229.5, NDUFS5P1, AC104451.2, KRT80, RPL5P16, CDS1, EPCAM, AP000705.8, NHERF4, GPR78, LIPG, CTD-2046J7.1, RP11-777B9.5, MED15P1, CHIA, TBX3, C1QTNF3, SUMO2P2, SLC23A2, PPP1R3C, LRATD1, REN, NECTIN1,
RNF223, BSNDP1, TMEM97, RP11-174N3.4, FNDC3B, HDAC1P1, AP001425.14, ARF1P3, NDUFS5P4, GUSBP12, PTPN21, MTND4P4, BRINP2, MIX23P3, PM20D1, UPK2, VGLL3, STAU1, TFAP2C, RP4-789D17.4, TUFT1, F11R, GPAM, ARID3A, SKIL,
RP11-575G13.2, DUOXA1, PPP6R3, PTBP3, NUDT19P5, THBS2, SMARCA1, MDFI, POTEF, RAX2, ANO6, NIPAL4, FYTTD1P1, KB-1073A2.1, TNNC1, TUBA5P, HAPLN1, ENTPD5, MAP7, MNS1, CD2AP, FGFR3, UQCRHP2, MTCO3P35
